Organism: Homo sapiens
Source: Enrichr library GeDiPNet 2023
Set type: genes associated with a disease
Resource: http://gedipnet.bicnirrh.res.in/

Genes (17):
- NLRP1 (NLR family pyrin domain containing 1)
- GP1BB (glycoprotein Ib platelet subunit beta)
- FGF2 (fibroblast growth factor 2)
- HIRA (histone cell cycle regulator)
- GJB2 (gap junction protein beta 2)
- NGLY1 (N-glycanase 1)
- CYP1B1 (cytochrome P450 family 1 subfamily B member 1)
- SEC24C (SEC24 homolog C, COPII component)
- GJB6 (gap junction protein beta 6)
- FOXE3 (forkhead box E3)
- UFD1 (ubiquitin recognition factor in ER associated degradation 1)
- JMJD1C (jumonji domain containing 1C)
- COMT (catechol-O-methyltransferase)
- VEGFA (vascular endothelial growth factor A)
- RREB1 (ras responsive element binding protein 1)
- ARVCF (ARVCF delta catenin family member)
- TBX1 (T-box transcription factor 1)

Set: Corneal Neovascularization
